# vascular associated smooth muscle cell differentiation (GO:0035886)

Organism: Rattus norvegicus
Source: miEAA, GO Annotations indirect mature

microRNAs (3):
- rno-miR-9a-5p
- rno-miR-145-5p
- rno-miR-29a-3p
